AVIL
Homo sapiens, Enrichr library BioPlex 2017

Set type: proteins that physically interact with the named protein or belong to its complex
Resource: http://bioplex.hms.harvard.edu/

Genes (27):
ALMS1, BBS1, BRIP1, DCTN6, DDX11, DDX11L8, DOCK7, DUS3L, FIGNL1, MCM8, MYO1B, MYO1F, MYO5A, MYO5C, RBSN, RICTOR, RIPK4, SCYL1, TEDC1, THUMPD3, TMOD2, TUBA4A, TUBB3, TUBB8, USP47,
VIL1, WDR59
